DBX1 (developing brain homeobox 1)
Homo sapiens, ChEA3 tissue library, heart

Content: genes co-expressed with the factor in samples of this tissue

Co-expressed genes (300):
VN1R64P, OR2T34, HDGFL1, KRT8P34, OR2T3, RP11-359P18.7, RP11-146F11.3, OR5M7P, OR10G9, MUCL1, GPR32, SLC25A1P1, FAM170A, AC009120.8, RP11-209D20.2, KRT83, GOLM2P1, CYP4F22, SYCN, RP11-510M2.4, KRT8P21, FEN1P1, DRC1, AC018442.1, MARK2P17,
KRT8P37, KRT8P13, FKBP1C, WDR87, MCHR1, GPR88, KRT8P42, RP11-482L11.1, RPL23AP75, RP11-578F21.4, COL6A5, GLRA4, CALHM4, NMUR2, HSPA8P5, WNT4, MIA2, RP4-673D20.3, GP1BA, KRT8P50, TRPM8, FAM186B, RP11-713H12.2, AMER2, BSN,
ESPNL, OSM, RGSL1, ZNF239, RP11-334L9.1, TESK2, SLC7A4, BANK1, SH2D4B, ADAMTS7P3, OPRK1, NWD1, FAM227B, RBP5, ELMOD1, SPATA33, FPR2, CHRNB2, RPSAP52, TAGAP, HOXA11, PACC1, SLAMF6, ADAMTS17, SORCS2,
RTN4RL2, SLC6A20, TRPV3, RGL4, SEC14L4, TTLL11, SLC10A6, ABHD1, FOXD1, ZNF177, TTLL10, HTN1, C7orf25, CYP27C1, PTPN6, SLC13A3, TLCD3B, NFKBID, DHRS2, SNX20, F2, ZNF596, SLC14A2, CTNNA2, CCHCR1,
DPY19L2P3, DNALI1, LBX2, ZNF350, TMEM218, SLC35D4, GMEB2, STPG1, QTRT2, PTPRN2, PABPC5, SLC35E2A, PPP1R1B, STK31, GLB1L3, ZNF112, ZNF584, RPH3AL, KXD1, ALOX5AP, GRID2, LRAT, SYK, CUX2, APBA1,
SLC25A38, HOMER2, NECTIN3, MED19, WDFY4, NCR3LG1, RSKR, NACAD, FIGNL2, IDH3B, EPHB6, BIN2, EVC2, CEP128, NIF3L1, LRRC8C, SALL4P5, THSD1, AGPAT3, CYP4F29P, MRPS5, TRAPPC4, PRKCD, CHST14, OLA1P3,
STX11, SLC25A25, ZMIZ2, H4C1, WDR72, APLF, LEO1, KRT8P46, MLLT3, UVRAG, RIC3, CFI, MC1R, ZNF513, KLHL29, MAPK13, CLEC16A, TMEM200C, ZNF414, PANK2, KBTBD6, CPT1C, SPAG16, SLC11A2, EDC4,
PLPP2, OSBP2, RSAD2, HERC2P9, AC087499.5, DIP2A, INTS7, CYP17A1, NANOG, ERCC6, MOB2, RPGR, GTPBP1, PKD1P6, ELFN1, IFIT2, NFATC1, MYBL1, ALG1L1P, RNF19B, CDR2, FKBP1A, CACTIN, CSK, TARBP2,
TRAF4, WRNIP1, GTF2E2, NPTXR, GABBR2, KIF3C, DAPK3, WFDC1, CC2D2A, SNW1, PCGF1, LGI4, CRLF3, TBCK, STAG3L2, PLCB2, MTF1, ZBTB46, FAR2P1, CCDC82, RIOX2, RASEF, KEAP1, RP11-5P22.1, AFTPH,
SLC9A6, PPIAP25, SAMD9, EEF1E1, RGS2, ADGRF1, FHOD1, CARD14, ROCK1P1, STAB2, HCLS1, SCNM1, NUP42, ADGRA3, RAB3D, TRIM47, IKZF3, WRAP53, C5AR1, RAG2, PRDM5, SMAD7, MEN1, STAMBP, KAT7,
CAPN10, TAP2, REXO1L6P, B4GALNT2, SNX14, CYP3A5, GOLGA6L4, MYD88, ACSM2B, ACSM2A, ZNF639, NAB2, NUP54, ADH1A, MGST1, PXK, PRSS3, SEMA7A, SLC9A8, C15orf61, AGBL4, ZDHHC18, DTNA, SCARA3, XAF1,
RASSF2, RUBCN, ZNF671, IRX3, TTC6, TMUB1, MR1, SLC6A9, KATNBL1, OPN4, SCRN3, FAIM2, TRIM22, GCOM1, FAM184A, PTPRC, DMWD, LAMC2, GOLGA6C, DNAJC1, PRSS22, DYNC2I1, FEN1, DGKA, METTL22
